# dilated cardiomyopathy 1X

Organism: Caenorhabditis elegans
Source: Alliance of Genome Resources disease annotations
Evidence codes: IEA electronic annotation

A dilated cardiomyopathy that has material basis in mutation in the FKTN gene on chromosome 9q31.

Associated genes (5):
- T07A5.1 (uncharacterized protein): implicated via orthology, IEA based on FKTN (Hsa)
- T07D3.4 (Nucleotidyltransferase family protein;W02B3.4-like N-terminal domain-containing protein): implicated via orthology, IEA based on FKTN (Hsa)
- W02B3.4 (uncharacterized protein): implicated via orthology, IEA based on FKTN (Hsa)
- W02B3.7 (uncharacterized protein): implicated via orthology, IEA based on FKTN (Hsa)
- Y22D7AL.11 (W02B3.4-like N-terminal domain-containing protein): implicated via orthology, IEA based on FKTN (Hsa)

Identifier: DOID:0110444
Synonyms: CMD1X; dilated cardiomyopathy, with mild or no proximal muscle weakness
Parent terms: is a autosomal recessive disease; is a dilated cardiomyopathy
